Organism: Candida albicans SC5314
Source: Gene Ontology annotations
Aspect: biological process
Evidence codes: IBA biological aspect of ancestor; IEA electronic annotation

Genes annotated directly (2):
- GIS2 (mRNA-binding translational activator): involved in, IBA
- TOR1 (phosphatidylinositol kinase-related protein kinase): acts upstream of or within, IEA

GO term: positive regulation of cytoplasmic translation
Any process that activates or increases the frequency, rate or extent of cytoplasmic translation.
Identifier: GO:2000767
Parent terms: is a positive regulation of translation; is a regulation of cytoplasmic translation
Regulates: positively regulates cytoplasmic translation
